positive regulation of cell-matrix adhesion
Homo sapiens, Harmonizome dataset GO Biological Process Annotations 2025

Any process that activates or increases the rate or extent of cell adhesion to an extracellular matrix. (Gene Ontology, GO_0001954)

Link: http://amigo.geneontology.org/amigo/term/GO:0001954
Set type: biological process
Association: gene-biological process associations from curated gene annotations
Measurement: association by literature curation

Genes (46):
SLC48A1, PLEKHA2, THY1, SKAP1, LEF1, TSC1, CSF1, GFUS, TEK, PPM1F, LIMS1, GSK3B, FUT1, FERMT2, MAP4K4, CDK6, CCL28, RNASE1, RIN2, UTRN, MYOC, CD36, RRAS, CCL25, ROCK1,
EFEMP2, CEACAM6, VEGFA, S100A10, CIB1, EMP2, CX3CL1, CCR7, CDH13, CCL21, COL16A1, ABL1, KDR, PTPRJ, NRP1, PTK2B, CD3E, EPHA1, PLPP3, JUP, SFRP1
